# Congenital central hypoventilation syndrome

Organism: Homo sapiens
Source: Enrichr library Rare Diseases GeneRIF Gene Lists
Set type: genes associated with a disease
Resource: https://www.ncbi.nlm.nih.gov/gene/about-generif

Genes (12):
- EEF1A1 (eukaryotic translation elongation factor 1 alpha 1)
- BDNF (brain derived neurotrophic factor)
- ASCL1 (achaete-scute family bHLH transcription factor 1)
- MYO1H (myosin IH)
- PHOX2B (paired like homeobox 2B)
- TLX3 (T cell leukemia homeobox 3)
- TLX2 (T cell leukemia homeobox 2)
- CREBBP (CREB binding lysine acetyltransferase)
- TRIM11 (tripartite motif containing 11)
- HPCAL1 (hippocalcin like 1)
- REN (renin)
- RET (ret proto-oncogene)
